mast cell migration
Mus musculus, Gene Ontology annotations

The movement of a mast cell within or between different tissues and organs of the body.

Identifier: GO:0097531
Parent terms: is a myeloid leukocyte migration
Child terms with annotated genes: mast cell chemotaxis (5)
Aspect: biological process
Evidence codes: IMP mutant phenotype

Genes annotated directly (1):
- Stat5b (signal transducer and activator of transcription 5B): acts upstream of or within, IMP PMID:24068671

Further genes annotated to more specific terms (5):
- Ccl11 (C-C motif chemokine ligand 11)
- Ccr3 (C-C motif chemokine receptor 3)
- Chga (chromogranin A)
- Kit (Kit proto-oncogene receptor tyrosine kinase)
- Rac1 (Rac family small GTPase 1)
